Organism: Homo sapiens
Source: Harmonizome dataset Kinase Library Serine Threonine Kinome Atlas
Set type: kinase
Association: substrate-kinase associations from high-thorughput phosphoproteomics data
Measurement: protein phosphorylation by PSPA

Genes (100):
- LRCH2 (leucine rich repeats and calponin homology domain containing 2)
- PLEKHG3 (pleckstrin homology and RhoGEF domain containing G3)
- SRSF2 (serine and arginine rich splicing factor 2)
- CETN2 (centrin 2)
- KLF10 (KLF transcription factor 10)
- AFDN (afadin, adherens junction formation factor)
- PTPRA (protein tyrosine phosphatase receptor type A)
- IRF5 (interferon regulatory factor 5)
- RDX (radixin)
- KIT (KIT proto-oncogene, receptor tyrosine kinase)
- FYB1 (FYN binding protein 1)
- RCOR1 (REST corepressor 1)
- PLEK (pleckstrin)
- SMN2 (survival of motor neuron 2, centromeric)
- LMO7 (LIM domain 7)
- DYNC1H1 (dynein cytoplasmic 1 heavy chain 1)
- AKT2 (AKT serine/threonine kinase 2)
- NCF1 (neutrophil cytosolic factor 1)
- CRACDL (CRACD like)
- PDLIM5 (PDZ and LIM domain 5)
- HUWE1 (HECT, UBA and WWE domain containing E3 ubiquitin protein ligase 1)
- PKP3 (plakophilin 3)
- NECTIN4 (nectin cell adhesion molecule 4)
- JUNB (JunB proto-oncogene, AP-1 transcription factor subunit)
- CKM (creatine kinase, M-type)
- NR1I2 (nuclear receptor subfamily 1 group I member 2)
- FRMD4B (FERM domain containing 4B)
- DDIAS (DNA damage induced apoptosis suppressor)
- SEPHS1 (selenophosphate synthetase 1)
- STK39 (serine/threonine kinase 39)
- SEMA4D (semaphorin 4D)
- RTTN (rotatin)
- PANK4 (pantothenate kinase 4 (inactive))
- SPTAN1 (spectrin alpha, non-erythrocytic 1)
- SUDS3 (SIN3A corepressor complex component SDS3)
- EIF4B (eukaryotic translation initiation factor 4B)
- CDC42BPA (CDC42 binding protein kinase alpha)
- PLEK2 (pleckstrin 2)
- MIGA2 (mitoguardin 2)
- POLR2E (RNA polymerase II, I and III subunit E)
- ZNF638 (zinc finger protein 638)
- TACSTD2 (tumor associated calcium signal transducer 2)
- FARP2 (FERM, ARH/RhoGEF and pleckstrin domain protein 2)
- ANLN (anillin, actin binding protein)
- RUNX2 (RUNX family transcription factor 2)
- RUNX3 (RUNX family transcription factor 3)
- MOB3A (MOB kinase activator 3A)
- RASAL2 (RAS protein activator like 2)
- GSR (glutathione-disulfide reductase)
- ZNF79 (zinc finger protein 79)
- SAMSN1 (SAM domain, SH3 domain and nuclear localization signals 1)
- ZNF622 (zinc finger protein 622)
- PRKD2 (protein kinase D2)
- DUOX1 (dual oxidase 1)
- RACK1 (receptor for activated C kinase 1)
- FLNA (filamin A)
- TCEA1 (transcription elongation factor A1)
- PNP (purine nucleoside phosphorylase)
- LMNA (lamin A/C)
- CLK3 (CDC like kinase 3)
- TAF2 (TATA-box binding protein associated factor 2)
- AFAP1L2 (actin filament associated protein 1 like 2)
- SHOC2 (SHOC2 leucine rich repeat scaffold protein)
- DIAPH3 (diaphanous related formin 3)
- RASA1 (RAS p21 protein activator 1)
- EZR (ezrin)
- FRYL (FRY like transcription coactivator)
- GLUL (glutamate-ammonia ligase)
- RHBDD1 (rhomboid domain containing 1)
- NUMBL (NUMB like endocytic adaptor protein)
- ANKRD50 (ankyrin repeat domain 50)
- EPHA2 (EPH receptor A2)
- PTPN22 (protein tyrosine phosphatase non-receptor type 22)
- NCAPH2 (non-SMC condensin II complex subunit H2)
- LSR (lipolysis stimulated lipoprotein receptor)
- ZFP62 (ZFP62 zinc finger protein)
- ATG4B (autophagy related 4B cysteine peptidase)
- RAPH1 (Ras association (RalGDS/AF-6) and pleckstrin homology domains 1)
- LMBRD2 (LMBR1 domain containing 2)
- SPEN (spen family transcriptional repressor)
- HEPH (hephaestin)
- EIF4G3 (eukaryotic translation initiation factor 4 gamma 3)
- MRE11 (MRE11 double strand break repair nuclease)
- KCNMB4 (potassium calcium-activated channel subfamily M regulatory beta subunit 4)
- EIF5B (eukaryotic translation initiation factor 5B)
- MSN (moesin)
- PALS1 (protein associated with LIN7 1, MAGUK p55 family member)
- ANK2 (ankyrin 2)
- TP53 (tumor protein p53)
- BLVRA (biliverdin reductase A)
- ADRA1D (adrenoceptor alpha 1D)
- PPP1R3G (protein phosphatase 1 regulatory subunit 3G)
- PPP1R12A (protein phosphatase 1 regulatory subunit 12A)
- ESF1 (ESF1 nucleolar pre-rRNA processing protein)
- ZNF407 (zinc finger protein 407)
- PXDN (peroxidasin)
- SLC25A24 (solute carrier family 25 member 24)
- NPR3 (natriuretic peptide receptor 3)
- PFKFB2 (6-phosphofructo-2-kinase/fructose-2,6-biphosphatase 2)
- TTN (titin)

Gene set: ANKRD3
receptor-interacting serine-threonine kinase 4. The protein encoded by this gene is a serine/threonine protein kinase that interacts with protein kinase C-delta. The encoded protein can also activate NFkappaB and is required for keratinocyte differentiation. This kinase undergoes autophosphorylation. [provided by RefSeq, Jul 2008] (NCBI Entrez Gene Database, 54101)
